Hypodontia
Homo sapiens, DisGeNET, all sources

UMLS: C0020608
Class: Congenital Abnormality

Score 0.3 or more (14):
MSX1 EDA PAX9 AXIN2 WNT10A LRP6 IRF6 WNT10B EDARADD FGFR1 LTBP3 TGFA SUMO1 IRX5

Score 0.1 to 0.3 (171):
EDAR, POLR3A, POLR3B, FGF3, NFKBIA, PITX2, NKX2-1, IKBKG, TP63, SATB2, KREMEN1, AARS1, ACOX1, APC, ATP6V1A, ATP6V1B2, BBS1, CACNA1A, CACNA1B, CACNA1S, CDH1, CLTC, COL17A1, CTBP1, CTSK,
DKC1, DNM1, DVL1, DVL3, EEF1A2, ELN, EVC, FGD1, FGF10, FGF12, FGFR3, FGFR2, FOXC1, FLNA, FLNB, FZD2, GABRB2, GABRG2, GLI1, GRIN2D, GTF2I, HNRNPK, HSPA9, ITGB4, KCNA2,
KCNB1, KCNH1, KCNJ2, LAMA3, LAMB3, LAMC2, LETM1, LIMK1, LMNA, LRP4, TRIM37, NTRK2, ROR2, PARN, PIK3C2A, PIK3R1, PPP3CA, PRKAR1A, PTH1R, NECTIN1, RAP1A, RAP1B, RFC2, RMRP, RPS6KA3,
SCN3A, SCN8A, SH3BP2, SLC1A2, STXBP1, TBX3, TERC, TERT, TRAF6, TRIO, KDM6A, CLIP2, WHCR, NSD2, NELFA, WNT5A, YWHAG, KMT2D, HMGA2, AP3B2, GDF5, OFD1, SYNGAP1, SYNJ1, BAZ1B,
CLDN1, PIGL, ADAMTS2, POLR1C, GTF2IRD1, HUWE1, ZMPSTE24, KIF1C, CPLX1, CHSY1, CNKSR2, TRAK1, CEP152, SZT2, LEMD3, NOL11, PARS2, NECAP1, TINF2, TBL2, CYFIP2, FOXP1, ANKRD11, SLC25A24, MLXIPL,
IFT52, MBTPS2, ACTL6B, DYNC2LI1, WWOX, RTEL1, FGFRL1, TSPEAR, PUS7, BCOR, PPP2R3C, RBM28, WRAP53, NOP10, NHP2, IFT122, ARHGAP15, WDR35, WDR19, GRHL3, PERP, XYLT1, NXN, ARV1, PORCN,
BCL11B, CCDC28B, USB1, UBA5, DHDDS, GRHL2, CTC1, DDX59, PPP1R15B, SLC39A13, IFT43, NUS1, KDF1, EVC2, CCBE1, CFAP418, TRPV3, UBR1, EBF3, SLC13A5, HCN1

Score below 0.1, mostly text-mined (33):
BMP4, CALML3, COL1A2, TGFB1, CSRP3, COTL1, POLR3GL, AKT1, BMP2, RUNX2, MAPK14, DLX5, DSP, EGF, EGFR, EPHB2, GLI3, KRT17, LRP5, MSX2, NHLH1, PLD2, MAPK1, TGFB3, HAND2,
GJB6, DKK1, TBX22, FAM20A, CHDH, SMOC2, NSD1, GREM2
